Organism: Mus musculus
Source: Gene Ontology annotations
Aspect: biological process
Evidence codes: IBA biological aspect of ancestor; IDA direct assay; IEA electronic annotation; ISO sequence orthology; ISS sequence or structural similarity

Genes annotated directly (16):
- Gper1 (G protein-coupled estrogen receptor 1): involved in, IDA PMID:21149639; IDA PMID:21673097; IDA PMID:23545157; IDA PMID:23871778; 4 more
- Myog (myogenin): involved in, IDA PMID:15706034
- Crhbp (corticotropin releasing hormone binding protein): involved in, IDA PMID:15345745; ISO; IEA
- Egfr (epidermal growth factor receptor): involved in, ISS; IEA; ISO
- Esr1 (estrogen receptor 1 (alpha)): involved in, IDA PMID:9448000; ISS; ISO; IEA
- Zfp703 (zinc finger protein 703): involved in, ISS; IEA; ISO
- Myod1 (myogenic differentiation 1): involved in, IDA PMID:15706034
- Msx2 (msh homeobox 2): acts upstream of or within, IDA PMID:8787747
- Sstr2 (somatostatin receptor 2): involved in, IBA
- Pou4f1 (POU domain, class 4, transcription factor 1): involved in, IDA PMID:9448000
- Mmp2 (matrix metallopeptidase 2): involved in, ISO; IEA
- Sstr1 (somatostatin receptor 1): involved in, IBA; IEA
- Pou4f2 (POU domain, class 4, transcription factor 2): involved in, IDA PMID:9448000
- Nrip1 (nuclear receptor interacting protein 1): involved in, IBA; IEA; ISO
- Ramp3 (receptor (calcitonin) activity modifying protein 3): involved in, IDA PMID:23674134
- Mims2 (mitochondrial inner membrane scaffold 2): involved in, ISS; IEA; ISO

Genes annotated directly: involved in, IEA (10):
- Cartpt (CART prepropeptide)
- Ccl2 (C-C motif chemokine ligand 2)
- Ccna2 (cyclin A2)
- Cflar (CASP8 and FADD-like apoptosis regulator)
- Ddx18 (DEAD box helicase 18)
- Il10 (interleukin 10)
- Itga2 (integrin alpha 2)
- Kif18a (kinesin family member 18A)
- Ppp1r9b (protein phosphatase 1, regulatory subunit 9B)
- Sfrp1 (secreted frizzled-related protein 1)

Genes annotated directly: involved in, IEA; ISO (5):
Kat5 Ccdc62 Esr2 Ruvbl2 H2az1

Genes annotated directly: involved in, ISO (4):
Glrx, Hsf1, Lcor, Ncoa3

GO term: cellular response to estradiol stimulus
Any process that results in a change in state or activity of a cell (in terms of movement, secretion, enzyme production, gene expression, etc.) as a result of stimulus by estradiol, a C18 steroid hormone hydroxylated at C3 and C17 that acts as a potent estrogen.
Identifier: GO:0071392
Synonyms: cellular response to E2 stimulus
Parent terms: is a response to estradiol; is a cellular response to lipid; is a cellular response to oxygen-containing compound
